GO term: D-alanine biosynthetic process
Species: Pseudomonas aeruginosa PAO1
Database: Gene Ontology annotations
Description: The chemical reactions and pathways resulting in the formation of D-alanine, the D-enantiomer of the amino acid alanine, i.e (2R)-2-aminopropanoic acid.
Identifier: GO:0030632
Synonyms: D-alanine anabolism; D-alanine biosynthesis; D-alanine formation; D-alanine synthesis
Parent terms: is a alanine biosynthetic process; is a non-proteinogenic amino acid biosynthetic process
Aspect: biological process
Evidence codes: IBA biological aspect of ancestor; IEA electronic annotation

Genes annotated directly (4):
- PA2828 (aminotransferase): involved in, IBA
- alr (biosynthetic alanine racemase): involved in, IEA; IBA
- PA4715 (aminotransferase): involved in, IBA
- dadX (alanine racemase): involved in, IEA; IBA
